microRNA set: acylphosphatase activity (GO:0003998)
Species: Homo sapiens
Database: miEAA, GO Annotations indirect mature

microRNAs (5):
hsa-miR-374a-5p, hsa-miR-181d-5p, hsa-miR-181a-5p, hsa-miR-181c-5p, hsa-miR-181b-5p
